GO term: mitochondrial ncRNA surveillance
Species: Sus scrofa
Database: Gene Ontology annotations
Description: The set of processes involved in identifying and degrading defective or aberrant non-coding RNA transcripts (ncRNAs) within the mitochondrion.
Identifier: GO:0035945
Synonyms: mitochondrial aberrant ncRNA catabolic process; mitochondrial ncRNA quality control; mitochondrial non-coding RNA surveillance
Parent terms: is a mitochondrial RNA surveillance
Aspect: biological process
Evidence codes: IEA electronic annotation

Genes annotated directly (1):
- SUPV3L1 (Suv3 like RNA helicase): involved in, IEA
